increased pulmonary alveolus wall thickness
Mus musculus, Mouse Genome Informatics, Mammalian Phenotype annotations of single-gene genotypes

increase in the width of the tissue that encloses the alveolar space of the lung

Identifier: MP:0014473
Synonyms: thick pulmonary alveolar wall
Parent terms: is a abnormal pulmonary alveolus wall morphology

Genes whose perturbation gives this phenotype (8):
- Dkc1 (dyskeratosis congenita 1, dyskerin): Dkc1<tm1Ppp>/Y PMID:12522253
- Spta1 (spectrin alpha, erythrocytic 1): Spta1<sph-ha>/Spta1<sph-ha> PMID:8355480
- Nabp2 (nucleic acid binding protein 2): Nabp2<tm1.2Kkha>/Nabp2<tm1.2Kkha> PMID:23408915
- Pecam1 (platelet/endothelial cell adhesion molecule 1): Pecam1<tm1Mak>/Pecam1<tm1Mak> PMID:16377626
- Psen2 (presenilin 2): Psen2<tm1Bdes>/Psen2<tm1Bdes> PMID:10518543
- Glce (glucuronyl C5-epimerase): Glce<tm1Jpli>/Glce<tm1Jpli> PMID:12788935
- Gprasp3 (G protein-coupled receptor associated sorting protein family member 3): Tmem241<em1Blsg>/Tmem241<em1Blsg> PMID:37890669
- Crb3 (crumbs family member 3): Crb3<tm1.2Bmar>/Crb3<tm1.2Bmar> PMID:24164893
